Organism: Caenorhabditis elegans
Source: WormBase anatomy annotations

Genes expressed here (1):
- dig-1 (Mesocentin): WBPaper00028377

Structure: SM2L.aap
post-embryonic cell of pedigree SM2L.aap
Identifier: WBbt:0007315
Parent terms: is a post-embryonic cell
